Set: protein dimerization activity
Species: Homo sapiens
Database: Harmonizome dataset GO Molecular Function Annotations 2015
Description: The formation of a protein dimer, a macromolecular structure consists of two noncovalently associated identical or nonidentical subunits. (Gene Ontology, GO_0046983)
Link: http://amigo.geneontology.org/amigo/term/GO:0046983
Set type: molecular function

Genes (1031):
BAK1, AGXT, SLC39A13, ASGR1, RNF8, ASCL2, ATG7, OLIG3, TAF8, CHRNB2, H2BC17, HNF4A, EPAS1, ANO2, TRIM9, MYCBP2, MIXL1, CEP43, SYT16, HMOX1, MEF2D, CARM1, STOM, PIK3R2, SLC34A1,
HIF1A, DMRTA2, TERT, SDS, CPQ, BCL2L2, FASN, APOBEC3G, GIMAP7, NEUROD6, ACTN4, POLE3, GYS2, GAD1, KATNA1, CREB3L3, SLC27A1, KCNE2, SMAD4, ALG2, TAF5, ASNS, PRLR, AHR, TCF24,
BHLHE23, ANO1, ADCY5, LRRFIP1, LIMK2, DBI, MAP3K5, SEPTIN12, SREBF1, TAP1, TIMELESS, BAX, TNNC1, SCX, NTRK1, PTPRE, KCNN1, P2RX7, CEP57, TCFL5, TFAP2E, TFPT, ITGAL, NHLH1, SRGAP2,
NOTCH4, SLC51B, NECTIN1, CLIC6, EXO5, TOP2A, HOMER1, CUL5, HSP90AA1, MXD3, CXCL13, THAP12, ALDH5A1, UPK1A, PEX3, NRBP1, CLCN3, RNASEH1, DYNLL1, PRPS1, UGT1A6, ERN1, POLA2, RAF1, MSH3,
MGST1, KHDRBS2, PTPA, ATR, CYBA, CHMP1A, ZNF174, BLOC1S6, USH1G, MYC, SRR, ALDH1A3, TKT, ST20, FBXW11, STX1A, UGT1A10, SLC30A8, DMRT1, S100A11, ACTN3, HPGD, VAPA, NLGN4X, GGCT,
KCNK3, TLX1, DMRTA1, GPR139, ARID3A, NECTIN2, PYGL, CSF1, GYPA, SP100, GDNF, HEY2, NR2C2, MGA, INHBA, RRAGD, CARS1, NPAS1, ADD1, CHMP4C, FAP, FLNA, KYNU, NHLH2, TMEM192,
CALCOCO2, GRM6, RAB11FIP4, PLEKHB1, PRMT5, TAS1R1, KCNIP1, GALE, HES4, ANXA6, MTERF2, MSH2, TOX3, DAB2IP, DCK, TREX2, CISD2, H2BC21, MPP7, H2AC21, CBX1, IL6R, SNX6, NCOA2, H4C7,
GABPA, PAFAH1B3, MID1, MICU1, ZBTB38, ID2, CPOX, MESP2, RAB11FIP3, RAB3GAP2, RRAGC, PLOD1, SRGAP2C, CASQ2, STK3, CABP1, OLFML2A, DMRT3, ABTB2, NPAS2, PARK7, MAP3K10, XDH, CER1, GZMA,
CRYBB2, CHKA, JAML, FERD3L, BCL2L1, GCH1, MITF, SCARB1, ABCB9, CBX5, GOPC, SLC4A1, ZNF862, CR2, SDCBP2, CHMP4B, KMT2A, STK26, HEXB, ATIC, ACSL6, DAPK3, BNIP3L, PON3, POLA1,
CRYAB, SPPL3, ADRA1B, UXS1, DPYD, ITGB1, SOX15, H3-5, RACK1, CDH13, SFTPC, ANO6, H2BC13, MASP1, ADIPOR1, PPP3CA, TYRP1, HLCS, MCL1, RALGAPA1, FBXO4, HELT, SLC11A1, OTX2, TXLNG,
TRIM5, SPPL2B, TWIST2, CD4, PANX1, MACROH2A2, H2AB1, INHBB, MLX, NUDT21, SMC2, GSS, TCF12, NEUROG2, ZHX1, GRPEL1, TAL2, ATF1, TAF6L, NAMPT, TERF1, HES5, PLVAP, FOXP4, VWF,
TPD52L1, PON1, CDSN, YARS2, PDGFRA, CHMP4A, SOX9, SOS2, PDX1, OXA1L, ZHX3, SOX4, MAP3K13, MLXIP, XBP1, CTBP1, NAGA, TARBP2, CYBB, E2F8, ADRA2A, H2BC26, POLE4, ROPN1B, CUL3,
H2AX, HMGCS1, TLR2, ADIPOR2, MAX, ATP6V1C2, GPD1, ABCD3, RAP1GAP, GLIPR2, LRRC41, ID4, TEF, SBF2, HSD17B4, PDSS2, DVL3, WRN, H2AC14, GSTA4, PRKG2, UGT1A9, NR4A2, HOGA1, H2BC12,
ADH5, MAP3K11, PDCD6, TAF13, RRAGA, ERCC5, DAO, ABCB10, POLR1C, RBM11, NFS1, ADRA1A, AXIN1, MEIS1, PCYT1A, KLHL7, TOP2B, ZBTB1, RELA, SHMT1, PRMT2, ERBB3, BIK, AHRR, ATP4A,
SPPL2A, FGFR1, LRRK2, TIRAP, CRP, OXCT1, RPS19, SYT6, GJC3, H2AC20, CABYR, TP53I3, BOK, MID2, CD2, ERP29, IRF3, TREX1, KIF9, PDSS1, HES1, NTRK2, MZF1, XCL1, ATF3,
UGT1A8, IKZF1, ACHE, ZBED6, CIDEA, SYCP2, MTOR, VEGFD, NOS2, MTPAP, SNX9, CLNS1A, ATOH8, YWHAH, LCN2, PSMD7, TDG, PRTFDC1, SREBF2, NEUROD1, TGFB3, SPTAN1, MAFG, BARD1, TLR6,
DPP4, LILRB1, DNM1L, TLR1, S100A6, GATA3, INHA, FIGLA, EMSY, SRF, GREM2, NUDT16, FOXP3, SPTB, EGFR, ATM, CEACAM1, ASCL1, PLD6, RPE, HMG20A, CELSR1, HSF2, XPNPEP1, VIL1,
H2BC1, MSC, ATOH1, OLIG1, KIT, NECTIN3, SLC22A1, TRIM8, SLC9A7, IRAK1, SUPT3H, CCR2, CORO1A, ACOT7, APOA2, S100A10, SLC8B1, GSTM3, CHRAC1, H2AC1, SYT10, BCL2A1, STAT5B, H2AC6, PKNOX1,
IRAK3, STX2, MAFA, PAFAH1B1, MAP3K9, AOC1, RBP4, TBC1D22A, JAM2, TTR, SOX14, H2BW1, ERFE, HEY1, WWTR1, BHLHE41, AADAT, DDIT3, ACAT1, ALX4, ECE1, GNPTG, POLR2J, SUCLG2, PPP2R1A,
PTF1A, IL6ST, ADAM10, CRLF1, SUCLG1, SETMAR, LYL1, IMPA1, TERF2, PLEK, RBM44, NPPC, SOX2, ENG, SLC3A1, TGFB2, UGT1A1, MICU2, ODC1, JAM3, NFYC, TPD52, MEF2C, CD8A, FLT3,
ADSS1, HMG20B, HAND2, HNF1B, NR3C1, SNF8, GTF2A2, UGT1A7, JDP2, ADGRL4, DLK2, SOX18, ATF4, TBX15, MAP3K21, NPM1, PPP3CB, SNRPC, ITGA7, TAF11, TIMM10, MTMR2, TAF6, H3-4, SPEF2,
IKBKG, CLCF1, QPRT, FBLN5, APOC2, DROSHA, BMPR1A, CSF1R, CD3D, ALS2, EBF4, PKD2, TFDP3, GUCY2F, SUPT5H, ZMYM1, CLEC2A, ADCY2, H2AZ2, MGLL, PDCD6IP, CLIP1, HPS4, TYMS, ABCG8,
SOS1, PDXK, HIF1AN, CD3E, P2RX4, TCF4, PTGS2, TARS1, S100A1, S100A16, TRPM8, VPS4B, FOXP2, GDF6, PGF, SUMF1, PRDX5, MYO7A, ANKS6, VEGFA, EEA1, GUCY1B1, ERBB4, MAPK4, MXI1,
MYH9, CEP131, CRYL1, SCAND3, MTCL1, H2BW2, HM13, SYT5, HES7, ACTN2, TSC2, TFEB, ABCD1, ZBED1, GHR, TP53, SOX17, RXRB, SMG1, RARA, PRDX4, CUBN, MLXIPL, SUDS3, CENPF,
UGT1A3, BCL2L10, NR0B2, LGALS1, PLCB1, KCNH2, NR6A1, GLA, NR2F2, KYAT1, CEBPE, SCGB2A1, SQSTM1, CENPA, TYRO3, ATOH7, MYCL, IKZF4, SMAD3, DMRTB1, NR2C1, LRP6, BTRC, GRIK2, TGFB1,
ZHX2, IL17F, LOC102724334, TFAP2A, NKX2-5, DGCR8, TRIM37, STAT1, ATF2, KCNN2, TAF9, QDPR, BHLHE22, SOD1, SUPV3L1, NFYB, H2BC5, DARS2, FZD9, HAND1, GDF7, CASP8, IKBKB, HPGDS, HGF,
VAPB, PEX7, CEBPA, PHETA1, HES2, MYOM3, ANXA9, HMGCL, ADRB1, PRDX1, NUDT16L1, STRA8, ADIPOQ, TFE3, FKBP1A, GPD1L, POLR1D, SLC51A, ARNT, CACYBP, H2AZ1, MUC13, AR, MYF5, GARS1,
POLR2C, AIMP1, MAOB, CRYM, CADM3, PIP, IL12B, HNF1A, TAF4B, AXL, YWHAE, ITGA3, DMRT2, MFF, MVD, MITD1, PAXX, CARD8, TIMM9, SMC1A, NUP210, GJB1, TAF12, IDH1, RIPK2,
CAV2, ATF6, IZUMO3, ENPP1, ADRA2C, RAG1, ADORA1, DGKD, ALX1, PYCARD, SCGB1D1, CEBPG, ACP3, TBX1, STAT3, BST2, TCF21, ACCS, NDP, NOG, CLN6, H2AC7, VPS25, MESP1, MAD2L1,
CD247, P4HB, BMP6, RALGAPB, CAPN2, CHEK2, KLRF2, ITGA2, ZBTB16, EXT2, SUPT4H1, FZD4, PPP2CA, MYCN, TENM3, CENPT, HOMER2, SOX5, H2AC12, SH3GLB1, ACVR1, PTPRO, APOE, MYPOP, HPRT1,
CTSE, HMGCR, CAMK2B, BMAL2, RALGAPA2, SRM, DPY30, ASMT, HSPB6, CARD9, EBF3, SYNDIG1, BRAF, IL12A, G6PD, IDE, TYR, PML, GCLM, H2BC3, PDGFB, COQ9, SDCBP, GTF2A1, TAF9B,
ASCL3, PAFAH1B2, MSH6, S100B, ADD2, CAMK2D, TAS1R2, MTUS2, TFAP2C, SPATA24, GSTM4, TCF23, SLC16A1, NFKB1, DRAP1, PRMT8, MYO9B, BMP2, PEX11A, PBX1, ATP2A1, NCF4, KATNB1, HEXA, BDKRB2,
PFKM, ABAT, LRP4, EIF2AK1, BIN1, BAD, DGAT2, NCOA1, GIPC1, SLC6A4, PDGFA, SMC4, PDE2A, SMC3, ADRB2, C1QB, IRAK2, UBA3, TYW5, JCHAIN, RXRA, ITGB2, ABCG4, ADRB3, S100A5,
CAMK2G, COMMD1, SPPL2C, PDCD10, SRI, DNPH1, GAD2, PEX11B, STUB1, RABEP1, CENPW, ABCG5, KYAT3, NAXE, PRPS1L1, TFAP4, POU2F3, BMAL1, DR1, HEYL, H2BC15, H2AP, MYOD1, TENM4, NLRC4,
S100A13, SLC24A2, SERPINF2, DMBX1, NEUROG3, MACROH2A1, ABCG1, CAMK2A, MAPK6, H2BC14, SLK, GPRASP3, CDA, ANXA1, VEGFB, NADK2, GGN, SPTA1, PSPH, TAS1R3, GSTM2, CBLN1, GRHPR, FGFR1OP2, NPR3,
ID3, MXD4, CEBPB, TWIST1, IKZF2, ICE1, ENO3, TCF3, MAP3K12, CD3G, GABPB2, EBF1, FGFR2, UBA2, ZBTB4, DRD2, GABPB1, RPL7, TENM1, SIM2, SYT14, ABCG2, NEUROD4, ZBED4, GRIN1,
HPS1, TESC, LHPP, LIMK1, ASCL4, NR0B1, ERBB2, STK10, ARNT2, CAT, SIM1, H2AC25, AIFM1, TFEC, PRDM6, USF1, HLA-G, SAE1, WWOX, PDGFC, GCA, OLIG2, CITED1, ABTB3, ADA2,
PRKRA, BNIP3, PVALB, NEUROD2, CRYBA2, UGT1A4, SCUBE1, CLOCK, SLC22A6, CRYBA1, ATP5IF1, CADM1, SYNE1, CNOT9, H2BC18, ALDH9A1, IMPA2, CCDC88A, EBF2, NLGN1, HES6, RNF40, HES3, NOD1, NACC2,
RENBP, GCLC, SOHLH1, KCNK9, PRPS2, STC2, HIF3A, BHLHE40, TPR, SLC4A11, STING1, PHETA2, NPAS3, ABCD2, SOX6, CHUK, TBX18, H2BC11, TFAP2B, NEUROG1, USF2, STK4, CEACAM5, RCHY1, MYF6,
IZUMO1, MNT, AGTR1, MSGN1, SP1, H2BC9, MEF2A, XPA, CCL5, TSG101, MXD1, BCL2, RAB11FIP2, ID1, H2AJ, MYOG, TAL1, HPSE, AOC3, PEF1, TCF15, GSTZ1, EPHX2, MYOM1, STK25,
MTHFD1L, PDK2, P2RY1, GRPEL2, AMBP, DNAAF19, SLIT2, TAF4, LDB1, DMRTC2, GSTM1, GOLGA5, ECT2, PTS, BHLHA9, C16orf89, NCOA3, IKZF3, SOX8, BHLHA15, NPAS4, EXT1, DSCAML1, JUP, FLT3LG,
NAE1, THRSP, ITGAM, HHEX, RNF17, OLFM4
